Pathway: JAK-STAT-Core
Species: Homo sapiens
Database: Signalink, ConsensusPathDB

Genes (104):
CNTF, CNTFR, CRLF1, CRLF2, CSF1, CSF2, CSF2RA, CSF3, CSF3R, DBP, EGFR, EPO, EPOR, ERBB4, GH1, GHR, IFNA1, IFNA13, IFNAR1, IFNAR2, IFNB1, IFNG, IFNGR1, IFNGR2, IFNK,
IFNL1, IFNL2, IFNL3, IFNLR1, IL10, IL10RA, IL10RB, IL11, IL11RA, IL12A, IL12RB1, IL13, IL13RA1, IL13RA2, IL15, IL15RA, IL19, IL1A, IL1B, IL1R1, IL1RAP, IL2, IL20, IL20RA, IL20RB,
IL21, IL21R, IL22, IL22RA1, IL23A, IL23R, IL24, IL26, IL27, IL27RA, IL2RG, IL3, IL31, IL31RA, IL36G, IL3RA, IL4, IL4R, IL5, IL5RA, IL6, IL6R, IL6ST, IL7, IL7R,
IL9, IL9R, IRS1, JAK1, JAK2, JAK3, LEP, LEPR, LIF, LIFR, MAPK14, MAPK3, MAPK8, MPL, OSM, OSMR, PRL, PRLR, RAC1, STAT1, STAT2, STAT3, STAT4, STAT5A, STAT5B,
STAT6, THPO, TSLP, TYK2
